GTF3A (general transcription factor IIIA)
Homo sapiens, ChEA3 tissue library, all tissues

Content: genes co-expressed with the factor in samples of this tissue

Co-expressed genes (300):
PFN1, ARHGDIB, GMFG, C1QBP, ARL6IP4, PTPRCAP, PSME1, PPP1CA, PRSS57, VAMP8, CFL1, DUT, RAC2, SCAND1, TMEM160, PSMB10, UQCRFS1, ARPC2, IFRD2, MFNG, IDH2, NMI, MACROH2A1, MAF1, PRELID1,
SRSF9, YDJC, AC004057.1, OAZ1, FTH1P23, LSM7, ARPC1B, AC012314.1, AC012314.2, AC012314.3, AC012314.4, AC012314.5, AC012314.6, CALHM6, LAGE3, APRT, RMI2, MRPL16, COMMD7, BTF3, UCP2, PSMB9, COPE, SH3KBP1, TPM3,
ZFP36L2, CAT, TALDO1, NUDT8, MPG, ECH1, GSTK1, TSPO, SELENOH, SNRPB, JTB, CD52, FPGS, METTL26, MIF, SLX1A, LSM4, B2M, RPS6, RPL35P2, NT5C, ICAM2, RAB8A, SPINK2, COX5A,
MYB, CYC1, NSMCE4A, LIMD2, SPNS3, LIME1, NHP2, UQCR11, TRBC2, CBFA2T3, STING1, DPP7, MYL12A, CCDC102A, DRAP1, NUDC, SSNA1, NPW, SUMO3, RPL18, AC079250.1, MRPS34, TRABD, NME4, AVP,
NOL7, SH3BGRL3, ARPC3, PLAC8, PDCD6, RPS2P5, AURKAIP1, RALY, CDCA7, SLC39A3, MCUB, SLBP, TSPAN32, AIP, CD8B, RPL29, RPL7P6, UQCRFS1P1, RP11-613M5.2, IMP3, HINT2, REX1BD, PYCARD, HSD17B8, NFE2,
CD53, MZT2B, FAM30B, RPS3AP5, CMTM7, P2RY8, PSME2, TRAPPC6A, RGS19, FLT3, TRAF3IP3, C1orf162, DDX39A, TBC1D10C, P2RX1, AUP1, SASH3, MYDGF, RHOH, GADD45GIP1, CHCHD2, LYL1, PPIAP21, MRPL41, ABHD14B,
ANP32B, AK2, TMEM147, RCSD1, BST2, ARF5, FAM174C, NDUFV1, RASSF1, RNASEH2C, TMEM109, MRPL37, SEPTIN6, EXOSC5, ADA, HINT1, SEC61B, RPL10, TRBJ2-2P, AIF1, GZMK, DENND1C, PAXX, PRSS21, SF3B4,
TYMS, RBM42, NOSIP, PRR13, WDR18, S100A4, FRG1EP, RPL18A, RPL21P134, HSH2D, RP11-69L16.5, DUSP23, POLD1, ARMH1, MTDH, SELL, EGFL7, CTC-451P13.1, FERMT3, LRRC75A, TFPT, MAPKAPK3, BBLN, CD3E, C16orf54,
MRPL12, RP11-57C13.5, PSMA7, SERPINB1, FTH1P8, MRPL38, GRAP, RPL21P33, NENF, RGL4, SRSF2, ALG3, FAUP1, GNA15, EIF5A, ISCU, SAC3D1, TAGLN2, CYBA, HCLS1, RNF126, IKZF1, ALKBH6, THOC6, CDK2AP2,
ACOT2, AKR7A2, ADISSP, TUFM, POLE3, NDUFAF3, AL078584.1, CNBP, DENND2D, RPS26P31, RASAL3, DEF6, IGHJ2P, EMP3, PCED1B, HERC3, MRPL4, LRRFIP1, ARHGAP15, RPL10A, RPS15, RPL18AP15, SNX3, RP11-777J24.1, FAM30C,
SPN, ITGA4, RP3-486I3.4, HHEX, PSMB8, WDR46, TMSB4X, CCDC85B, GSTO1, SEPTIN1, CKLF, DUS3L, UBE2D2, MDH2, BIN1, CD34, PPP4C, SNRPA, MATK, NDUFAF8, CTD-2192J16.15, LMO2, RPS2P46, OXLD1, EMB,
RSL1D1, IKBKE, NXT1, PRKCQ, CD27, RNPS1, SLC25A6, ANXA2R, HOXA10, ZNRF2P1, TRIM14, ELAC2, PDCD2, BABAM1, PDF, MAP4K1, CCND3, PIN1, YIF1B, SRP9P1, APBB1IP, MRPL54, UROD, PPIA, IL2RG
